Organism: Homo sapiens
Source: Enrichr library Rummagene signatures
Set type: gene sets mined from supplementary tables of open-access papers
Resource: https://rummagene.com/

Labelled up (104):
ACADVL, ACER2, ADA, ADSS1, AHCYL2, AK1, AKR1B1, ALDH1A3, ALDH2, ALDH3A1, ALDH3B1, ALDH7A1, ALOX5, ALPL, AMPD3, AOX1, ASAH1, ASS1, ATP6V0C, ATP6V0D1, B3GAT3, CDA, CERS5, CHPF, CMBL,
CRYL1, CSAD, CYP2S1, CYP3A43, CYP3A5, CYP4F3, DGAT2, DGKA, DHRS3, ENO2, GAA, GALE, GALNT5, GAMT, GCH1, GCNT3, GGT1, GGT2P, GGT3P, GGTLC1, GGTLC2, GGTLC3, GSS, HGSNAT, HMGCL,
HSD17B3, IDUA, INPP1, ITPKA, ITPKC, JMJD7-PLA2G4B, LPIN3, NADSYN1, NDUFA13, NDUFV3, NME1, NME1-NME2, NME2, NME2P1, NMNAT2, NMRK1, NTPCR, P4HA2, PANK1, PFKL, PGAM2, PGAP1, PI4K2A, PI4KB, PLA2G4B,
PLA2G4C, PLA2G6, PLAAT3, PLCD3, PLD3, PNPLA2, PNPO, POLR3GL, PRODH, PTGES, PTGS2, RRM2B, SAT1, SAT2, SDSL, SGSH, SMPD1, TCIRG1, TM7SF2, TST, UGT1A1, UGT2B10, UGT2B11, UGT2B15, UGT2B17,
UGT2B28, UGT2B4, UGT2B7, XDH

Gene list: PMC5192074-emm2016129x8.xlsx-Metabolic Pathyway DEGs- up-Gene Symbol
Study: PMC5192074
